Disease: pituitary adenoma 1
Species: Xenopus tropicalis
Database: Alliance of Genome Resources disease annotations
Description: A pituitary adenoma characterized by different types of familial or sporadic pituitary adenomas that has material basis in heterozygous mutation in AIP on chromosome 11q13.2.
Identifier: DOID:0112009
Synonyms: AIP-RELATED DISORDERS; PITA1; pituitary adenoma 1, multiple types
Parent terms: is a pituitary adenoma
Evidence codes: IEA electronic annotation

Associated genes (1):
- aip (aryl hydrocarbon receptor interacting protein): implicated via orthology, IEA based on AIP (Hsa)
